# GOBP_POSITIVE_REGULATION_OF_PROTEIN_POLYUBIQUITINATION

Organism: Homo sapiens
Source: MSigDB 2026.2.Hs, GO biological process

positive regulation of protein polyubiquitination

Members (17):
BIRC2, CUL3, DDX3X, GABARAP, HAMP, IP6K2, KCTD10, MARCHF7, NOD2, PRKN, PTPN22, RIPK2, SPSB4, UBE2N, UBE2V1, UBE2V2, XIAP

Exact source: GO:1902916
